Set: Hepatitis C
Species: Homo sapiens
Database: Harmonizome dataset CTD Gene-Disease Associations
Description: A viral infectious disease that results_in inflammation located_in liver, has_material_basis_in Hepatitis C virus, which is transmitted_by blood from an infected person enters the body of an uninfected person. The infection has_symptom fever, has_symptom fatigue, has_symptom loss of appetite, has_symptom nausea, has_symptom vomiting, has_symptom abdominal pain, has_symptom clay-colored bowel movements, has_symptom joint pain, and has_symptom jaundice. (Human Disease Ontology, DOID_1883)
Link: http://ctdbase.org/detail.go?type=disease&acc=MESH:D006526
Set type: disease
Association: gene-disease associations by manual literature curation
Measurement: association by literature curation

Genes (17):
- HFE (homeostatic iron regulator)
- CCR5 (C-C motif chemokine receptor 5)
- IFNL3 (interferon lambda 3)
- CYP3A4 (cytochrome P450 family 3 subfamily A member 4)
- PTPRC (protein tyrosine phosphatase receptor type C)
- LOX (lysyl oxidase)
- IFNA2 (interferon alpha 2)
- SCARB1 (scavenger receptor class B member 1)
- LOXL2 (lysyl oxidase like 2)
- LPL (lipoprotein lipase)
- RIGI (RNA sensor RIG-I)
- IFNG (interferon gamma)
- CD81 (CD81 molecule)
- CYP2A6 (cytochrome P450 family 2 subfamily A member 6)
- OPRM1 (opioid receptor mu 1)
- IL4 (interleukin 4)
- IL2 (interleukin 2)
